LAN-6
Homo sapiens, Harmonizome dataset COSMIC Cell Line Gene CNV Profiles

Set type: cell line
Association: gene-cell line associations by copy number variation of gene across cell lines
Measurement: copy number variation by microarray

Low copy number (16):
- EPN2 (epsin 2)
- EPN2-AS1 (EPN2 antisense RNA 1)
- DEFB4A (defensin beta 4A)
- FAM90A7 (family with sequence similarity 90 member A7)
- FAM90A10 (family with sequence similarity 90 member A10)
- SPAG11A (sperm associated antigen 11A)
- DEFB107B (defensin beta 107B)
- DEFB107A (defensin beta 107A)
- DEFB105A (defensin beta 105A)
- ZNF705B (zinc finger protein 705B)
- DEFB4B (defensin beta 4B)
- DEFB104B (defensin beta 104B)
- SPAG11B (sperm associated antigen 11B)
- DEFB106A (defensin beta 106A)
- DEFB103A (defensin beta 103A)
- FFAR3 (free fatty acid receptor 3)
